Disease: Teebi hypertelorism syndrome 1
Species: Mus musculus
Database: Rat Genome Database disease ontology annotations
Description: A Teebi hypertelorism syndrome that has material basis in mutation in heterozygous mutation in the SPECC1L gene on chromosome 22q11.2 or heterozygous deletion at chromosome 22q11.2.
Identifier: DOID:0080698
Synonyms: autosomal dominant Opitz syndrome (ADOS); BBB syndrome; chromosome 22q11.2 deletion syndrome, Opitz phenotype; GBBB2; G SYNDROME; Hypospadias-Dysphagia Syndrome
Parent terms: is a autosomal dominant disease; is a Teebi hypertelorism syndrome
Evidence codes: IAGP association of genotype and phenotype; ISO sequence orthology

Genes annotated directly (2):
- Mid1 (midline 1): ISO from ClinVar PMID:11030761
- Specc1l (sperm antigen with calponin homology and coiled-coil domains 1-like): IAGP from MouseDO; ISO from CTD; ISO from OMIM
